Organism: Homo sapiens
Source: Harmonizome dataset HMDB Metabolites of Enzymes
Set type: metabolite
Association: protein-metabolite associations by manual literature curation
Measurement: association by literature curation

Genes (34):
LIPF, SLC27A1, PNPLA3, CPT1A, P4HB, CETP, APOA4, MGLL, LPL, LIPC, LIPE, MOGAT2, MTTP, PLB1, APOE, PNLIP, LIPG, CPT1B, APOC3, CES1, APOA1, APOA5, DGAT2, CEL, LIPA,
MOGAT1, CPT2, APOB, PNLIPRP2, PNLIPRP1, DGAT1, PNPLA4, CD36, MOGAT3

Gene set: TG(18:4(6Z,9Z,12Z,15Z)/o-18:0/18:4(6Z,9Z,12Z,15Z))
Link: http://www.hmdb.ca/metabolites/HMDB55531
